Organism: Schizosaccharomyces pombe
Source: Gene Ontology annotations
Aspect: biological process
Evidence codes: IEA electronic annotation

Genes annotated directly (3):
- dot2 (ESCRT-II subunit protein Dot2): involved in, IEA
- sst6 (ESCRT I complex subunit Vps23): involved in, IEA
- vps28 (ESCRT-I subunit protein VPS28): involved in, IEA

Further genes annotated to more specific terms (31):
- tre1 (Transferrin receptor-like protease Tre1)
- pub1 (HECT-type ubiquitin-protein ligase E3 Pub1)
- lap2 (aminopeptidase Lap2)
- nbr1 (protein Nbr1)
- pub2 (HECT-type ubiquitin-protein ligase E3 Pub2)
- sec74 (guanyl-nucleotide exchange factor Sec74)
- ptr1 (E3 ubiquitin-protein ligase)
- aut12 (autophagy associated protein Aut12)
- ist1 (MVB sorting pathway protein)
- hse1 (ESCRT-0 subunit protein HSE1)
- bro1 (vacuolar protein-sorting protein)
- ear1 (SPRY domain membrane protein, specificity factor required for ubiquitination Ear1)
- apl5 (AP-3 adaptor complex subunit Apl5)
- mvp1 (sorting nexin Mvp1)
- vps32 (ESCRT-III subunit protein Vps32)
- vps20 (ESCRT-III subunit protein VPS20)
- ape2 (aminopeptidase Ape2)
- vps36 (ESCRT-II subunit protein VPS36)
- vps8 (WD repeat-containing protein Vps8)
- vps25 (ESCRT-II subunit protein VPS25)
- sst2 (AMSH-like ubiquitin-specific protease)
- ubc13 (ubiquitin-conjugating enzyme Ubc13)
- pub3 (HECT-type ubiquitin-protein ligase Pub3)
- did4 (ESCRT-III subunit protein DID4)
- vps24 (ESCRT-III subunit protein VPS24)
- SPOM_SPAC23D3.13C (guanyl-nucleotide exchange factor)
- vps10 (vacuolar protein sorting receptor vps10)
- vps4 (AAA family ATPase Vps4)
- sst4 (ESCRT 0 complex subunit sst4)
- vps41 (HOPS complex subunit Vps41)
- vps15 (serine/threonine protein kinase Vps15)

GO term: protein localization to vacuole
A process in which a protein is transported to, or maintained at, a location in a vacuole.
Identifier: GO:0072665
Synonyms: protein localisation to vacuole
Parent terms: is a protein localization to organelle
Child terms with annotated genes: protein targeting to vacuole (20); protein transport to vacuole involved in ubiquitin-dependent protein catabolic process via the multivesicular body sorting pathway (17)
